Organism: Rattus norvegicus
Source: miEAA, miRBase Seed family mature

microRNAs (1):
- rno-miR-449a-3p

microRNA set: AGCUAAC
